Transcription factor: Tlr4 (toll-like receptor 4)
Species: Mus musculus
Database: TransmiR v3, literature

Repressed microRNAs (1):
- mmu-mir-26a: PMID 26376347

Regulated microRNAs, direction not stated (1):
- mmu-mir-147: PMID 19721002
